Organism: Homo sapiens
Source: Harmonizome dataset GeneRIF Biological Term Annotations
Set type: biological term
Association: gene-biological term associations from literature-supported statements describing functions of genes
Measurement: association by literature curation

Genes (47):
GSTT1 BIRC5 SSTR5 FMR1 ZBTB10 TNFRSF11A CYP19A1 SHBG FSHB SSTR2 LEP GHRL EIF4G1 ESR1 FSHR AMHR2 CGA RETN LHCGR PSIP1 LHB CSNK2A1 IL1B VEGFA INHA
ADIPOQ CASR LHX3 TGFB1 PTGS2 ESR2 APPL1 AR YWHAQ AKT1 ZNF230 FOXO1 AGER AMH FOXL2 MIR27A AZF1 INHBB TNF VEGFC BMP7 TRPC3

Gene set: fsh
